PMC9022281-12967 2022 3377 MOESM1 ESM.xlsx-Table S11-Table S11 MR Resluts Of Brain pQTL And Any Stroke NR3C2
Homo sapiens, Enrichr library Rummagene transcription factors

Study: PMC9022281
Set type: gene sets mined from supplementary tables of open-access papers
Resource: https://rummagene.com/

Genes (573):
ABCA5, ARB2A, VWA8, FAM221A, DPYSL5, CLGN, PIP5KL1, MICAL1, DHRS7, PTGR3, HHATL, RELCH, HBE1, NIT1, NT5C1A, CAND2, SPRYD4, GALM, SHPK, RASA2, SLC1A4, ADO, GART, PGM3, PLCL1,
SWAP70, ARSA, BOLA1, CRTAC1, SNCG, AUH, AKR7A2, ADCK1, ANO5, SDR39U1, ATG7, YARS2, NTPCR, S100A13, ACOT11, FUCA2, IDUA, TTLL12, AK5, HSD17B12, AMACR, GSTT2, BNIP1, TMA16, PLSCR4,
COMT, GRWD1, ACE, COQ5, ECHS1, UMPS, CCDC92, UAP1L1, RCN1, SCFD1, DECR2, MPI, HEBP1, MGMT, TRAP1, CNTN5, GUF1, MKRN1, SAMM50, ANXA6, FASTKD5, NT5E, NME1, LCLAT1, LYPLAL1,
RPE, SCO2, GLB1, SLC7A8, SHMT1, NOPCHAP1, ANXA11, MOCS2, GSTP1, CSDC2, MIPEP, ULK3, DCC, NIPSNAP3A, HMGCL, P2RX7, PNPO, TIMM21, STARD5, TXNRD2, ACADS, GPNMB, DHRS1, QPRT, SCRG1,
CPT2, SURF1, ASPHD1, CISD2, LYRM9, FAH, HSDL2, COQ3, DDT, SLC25A12, NUDT6, RFT1, ACADM, TIMM44, LRRC40, CCDC127, ANKMY2, RHOT2, DCK, CD200, PSMD9, AAMDC, IDH3A, DHRS4L2, PSMB4,
SIRT5, MVD, CYSTM1, FABP1, L3HYPDH, ALKBH7, THG1L, MBLAC1, DHRS4, L2HGDH, IFT27, FLOT2, CPNE3, ITPA, VPS36, LMAN1, CNNM2, MIF, FAM185A, WIPF3, TSTD1, CZIB, PGM1, SYN3, FAM120B,
GPRIN3, SUSD5, PSMD5, CLYBL, GBA2, LARS2, ASL, CYBRD1, TRIM47, TBC1D13, SAMD4A, ACO1, ADHFE1, CALU, ALDH5A1, CBR3, PTGR1, JMJD7, MLYCD, CFHR1, ME1, RTF2, MTPAP, GFM2, PRKG1,
CMPK1, STXBP6, SFXN5, OSCP1, HAGH, BTN2A1, BCL2L13, ECH1, CMC2, NDUFAF1, COA6, CBR4, FECH, PEPD, TMEM106B, MPZ, TOM1L2, MAN2C1, EARS2, KCNJ9, RCSD1, TFG, LXN, CFHR2, DISP2,
ABHD11, AGL, FXN, PLCG1, TTC5, KHK, CES1, FARP2, PFKL, NDUFB9, PSAT1, CORO1C, CD274, HSD17B4, COQ9, RNPEP, RPEL1, PPIL3, MADD, PTPRF, NUDCD3, GFRA1, PIP4K2A, SULT1A4, GPX1,
SLC16A7, VPS13C, DECR1, DCAF6, CAB39L, ALDH4A1, SLC6A17, CYB5R3, FDPS, RIPK2, BTN2A3P, LIN7A, AK3, LACTB2, TBC1D1, TBCC, PCMT1, SLC20A2, PANK2, COQ6, LRPAP1, ICA1L, GSTZ1, MRS2, SLC14A1,
HIBCH, GOPC, FAM114A2, PITRM1, NUDT19, ARHGEF37, NUDCD1, NIPSNAP3B, SYNM, NANS, PLA2G4C, MECR, SNX15, CPVL, MTRF1L, ESD, SULT1A1, LGALS3, BLVRA, PACSIN2, ALDH2, NFXL1, PPP2R5C, ACOT7, PDF,
ADA, CD38, SRR, KIF21B, EPS8L2, DPYSL4, EPHX2, FN3KRP, CTSB, NECAB2, DHTKD1, RLBP1, GGCT, FAM162B, HDHD3, PGAM2, GCDH, BTN2A2, HMBS, HEMK2, FAAH, ALDH18A1, RASA1, PI16, SULT1A2,
NIT2, LACTB, LMBRD1, AMZ2, PGS1, CCDC91, TBC1D9B, PARL, PPAT, GNG8, ATIC, HYI, PDIA4, DPP3, TYK2, NDUFA6, DUSP23, UQCR10, RAB3D, CKAP4, ERAP1, DBNL, THEMIS, MMUT, GALT,
AARS2, SH3PXD2B, PPP3CC, MCTP1, THEM4, PGM2, CWF19L1, HIBADH, DHRS11, DDTL, RAB27B, WARS2, QRSL1, PSMB3, SNX32, TRPV2, GTPBP10, NQO2, RRM2B, TARS3, WIPI1, TMED8, ASRGL1, NUDT2, FAM171A1,
CHL1, PMM2, PBLD, TBCD, GSTM3, ARSB, CHCHD6, ECI1, PTER, CD82, RAB37, APOL1, INPP1, FAS, GCAT, MKRN4P, RNF141, SIRPA, HINT1, CISD3, CPNE1, TRNT1, TRIM65, GPSM1, DARS2,
PFKM, NUDT16, RBBP9, CTSH, MYO6, TECPR1, SERPINB9, MAN2B2, GOT2, ADH5, TESC, RGS6, GALC, AP5M1, GSTM1, CDH13, ATP13A1, APOL2, TDRD7, ATP1B3, ATE1, ENPP4, TXN, ASS1, FCGBP,
MMAA, JAM2, LRPPRC, BBOX1, LSS, GDPD1, SLC25A24, PDLIM2, PTGR2, PRODH, TATDN3, ALDH1B1, GPX4, RETSAT, LY6H, PPID, BAIAP3, GMPPB, CA4, NDUFAF2, DPP7, UROS, DNM3, DBT, TSFM,
SCRN3, MYOM2, UPF3A, HNMT, TIPRL, PANK4, FDXR, CALCOCO1, CES1P1, TPMT, MAP1S, LSP1, GSTM5, TTC38, BPHL, EML2, RABEP1, SCLY, DEPTOR, VIPAS39, COMTD1, LYRM2, GNA12, ABHD10, SELENBP1,
ADSL, ABCG2, DPP10, ARL2BP, ACOT8, GSTT2B, SAT2, GAA, RMND1, RNH1, WDSUB1, LPCAT2, ELAPOR1, CNPY2, ABCB8, TAMM41, FASTKD4, SENP8, SPAG7, DNAJA4, ERLIN1, APRT, ACOX3, BCAN, SGTB,
SCRN2, NQO1, GIMAP4, PFAS, COQ7, MKRN2, GPD1L, SLC15A2, ABHD12, GRID1, NAAA, ARMC10, SRSF9, CAMLG, MCCC1, LONP1, ACTR1B, TPD52L1, MGST1, GSTO1, NMRAL1, ALDH9A1, PDLIM4, TKT, AACS,
DGKQ, SULT1A3, DMAC2L, BDH1, LZTFL1, FARSB, MRI1, GSTT1, D2HGDH, ZMPSTE24, GLRX5, THNSL2, VAPB, SPATA20, ALDH16A1, TRIM25, AMPD3, CARS2, ETHE1, MCEE, SLC2A8, MTAP, SEC23IP, ECI2, ARHGAP25,
SFXN3, PPA2, HEXB, WWOX, CAST, ANXA5, NME7, DHODH, APIP, PPOX, MIMS2, LYRM4, DHRS4L1, PHYHD1, GOLGA3, MTHFR, SARM1, SOD3, MAP6, CPOX, MMAB, PLEKHA2, AKR7L, CRYZ, HBS1L,
ACY3, PPIL1, ACP1, UCHL3, ACOT1, MRPL10, VWA5A, ACOT2, GSTM2, CAPG, NT5DC3, AKR1A1, GNB1L, HDDC2, ACYP1, NMNAT3, GDPGP1, OXNAD1, SIDT1, C2CD2L, ALDH1A3, AKR7A3, SFXN4
